Compounds and their targets, Probes & Drugs
Organism: Homo sapiens
Each line gives the genes, then the name.

BTK (covalent) -> PD225144
BTK (covalent) -> PD234709
BTK (covalent) -> PD235098
BTK (covalent) -> PD235270
BTK (covalent) -> PD235457
BTK (covalent; biochemical pActivity 5.0) -> PD137696
BTK (covalent; biochemical pActivity 5.18; cellular pActivity 5.18) -> PD224683
BTK (covalent; biochemical pActivity 5.19) -> PD224685
BTK (covalent; biochemical pActivity 5.23) -> PD137698
BTK (covalent; biochemical pActivity 5.27) -> PD235097
BTK (covalent; biochemical pActivity 5.29; cellular pActivity 5.29) -> PD224945
BTK (covalent; biochemical pActivity 5.32; cellular pActivity 5.32) -> PD224943
BTK (covalent; biochemical pActivity 5.37; cellular pActivity 5.37); LYN (covalent) -> PD135161
BTK (covalent; biochemical pActivity 5.3; cellular pActivity 5.3) -> PD137378
BTK (covalent; biochemical pActivity 5.43; cellular pActivity 5.43) -> PD137219
BTK (covalent; biochemical pActivity 5.44; cellular pActivity 6.97) -> PD169890
BTK (covalent; biochemical pActivity 5.46; cellular pActivity 5.46) -> PD224681
BTK (covalent; biochemical pActivity 5.48) -> PD224467
BTK (covalent; biochemical pActivity 5.53; cellular pActivity 5.53) -> PD137203
BTK (covalent; biochemical pActivity 5.58; cellular pActivity 5.58) -> PD137216
BTK (covalent; biochemical pActivity 5.59; cellular pActivity 5.59) -> PD235268
BTK (covalent; biochemical pActivity 5.5; cellular pActivity 5.5) -> PD137229
BTK (covalent; biochemical pActivity 5.64; cellular pActivity 5.64) -> PD224941
BTK (covalent; biochemical pActivity 5.73) -> PD224410
BTK (covalent; biochemical pActivity 5.74) -> PD138703
BTK (covalent; biochemical pActivity 5.77; cellular pActivity 5.77) -> PD137212
BTK (covalent; biochemical pActivity 5.8) -> PD224687
BTK (covalent; biochemical pActivity 5.85; cellular pActivity 5.85) -> PD137209
BTK (covalent; biochemical pActivity 5.88) -> PD138720
BTK (covalent; biochemical pActivity 5.89; cellular pActivity 6.7) -> PD169898
BTK (covalent; biochemical pActivity 5.92) -> PD169915
BTK (covalent; biochemical pActivity 5.92; cellular pActivity 5.92) -> PD137375
BTK (covalent; biochemical pActivity 5.97) -> PD138735
BTK (covalent; biochemical pActivity 5.9; cellular pActivity 5.9) -> PD137210
BTK (covalent; biochemical pActivity 6.01) -> PD235092
BTK (covalent; biochemical pActivity 6.06) -> PD138728
BTK (covalent; biochemical pActivity 6.07; cellular pActivity 6.07) -> PD169870
BTK (covalent; biochemical pActivity 6.14) -> PD169914
BTK (covalent; biochemical pActivity 6.14; cellular pActivity 6.92) -> PD224453
BTK (covalent; biochemical pActivity 6.18; cellular pActivity 6.18) -> PD137220
